Citrobacter rodentium ICC168: curated Gene Ontology annotations
Source: UniProt-GOA
Evidence codes: EXP inferred from experiment; IMP mutant phenotype; IPI physical interaction; ISS sequence or structural similarity

symbiont-mediated perturbation of host actin cytoskeleton via actin filament reorganization (biological process, GO:0141032)
- espV (T3SS effector protein EspV): involved in, EXP PMID:21189318

symbiont-mediated perturbation of host cell-cell junction (biological process, GO:0044067)
- espF (T3SS effector protein EspF): involved in, EXP PMID:31251784

DNA-binding transcription activator activity (molecular function, GO:0001216)
- regA (HTH araC/xylS-type domain-containing protein): enables, IPI with RefSeq:NC_013716.1 PMID:21278290; enables, IMP PMID:21278290

protein binding (molecular function, GO:0005515)
- ROD_09131 (Conserved hypothetical prophage protein): enables, IPI with UniProtKB:M0QZM1 PMID:27822540

transcription cis-regulatory region binding (molecular function, GO:0000976)
- regA: enables, IPI with RefSeq:NC_013716.1 PMID:21278290; enables, IMP PMID:21278290

bacterial microcompartment (cellular component, GO:0031469)
- pduL (Phosphate propanoyltransferase): located in, ISS

cell outer membrane (cellular component, GO:0009279)
- tamA (Translocation and assembly module subunit TamA): located in, EXP PMID:22466966
- CRAC (Autotransporter CRAC): located in, EXP PMID:22466966

cytoplasm (cellular component, GO:0005737)
- ROD_p1111 (Autotransporter heptosyltransferase BAHTCr): located in, ISS

periplasmic space (cellular component, GO:0042597)
- aphA (Class B acid phosphatase): located in, ISS

plasma membrane (cellular component, GO:0005886)
- tamB (Translocation and assembly module subunit TamB): located in, EXP PMID:22466966

protein-DNA complex (cellular component, GO:0032993)
- regA: part of, IPI with RefSeq:NC_013716.1 PMID:21278290; part of, IMP PMID:21278290
